HTRA4 (Homo sapiens): relations recorded in MSigDB transcription factor motif sets

HTRA4 has its expression controlled by CEBPA; CEBPG; FOXO4; HOXA3.